zinc ion import into organelle
Macaca mulatta, Gene Ontology annotations

The directed import of zinc(2+) from the cytosol, across an organelle membrane, into the organelle.

Identifier: GO:0062111
Parent terms: is a zinc ion transmembrane transport
Child terms with annotated genes: zinc ion import into synaptic vesicle (1); zinc ion import into lysosome (4); zinc ion import into mitochondrion (1); zinc ion import into Golgi lumen (3)
Aspect: biological process
Evidence codes: IEA electronic annotation

Genes annotated directly: involved in, IEA (7):
- SLC30A8 (solute carrier family 30 member 8)
- SLC30A3 (solute carrier family 30 member 3)
- SLC30A10 (solute carrier family 30 member 10)
- SLC30A4 (solute carrier family 30 member 4)
- SLC30A5 (solute carrier family 30 member 5)
- SLC30A1 (solute carrier family 30 member 1)
- SLC30A2 (solute carrier family 30 member 2)

Further genes annotated to more specific terms (3):
SLC30A6 SLC30A7 AP3D1
